Myelitis
Homo sapiens, Enrichr library Rare Diseases GeneRIF Gene Lists

Set type: genes associated with a disease
Resource: https://www.ncbi.nlm.nih.gov/gene/about-generif

Genes (115):
ACAN ACSL3 AKT1 APOA1 AQP1 AQP4 BTD CCL1 CD27 CD274 CD40LG CDC42 CST3 CX3CR1 CXCL8 CYP7A1 DEFB4A DPYSL5 EHMT1 EIF2AK2 EIF4G1 ELAVL4 FCGR2A FCGR3A FCGR3B
FCRL3 FLI1 FOXP3 GFAP GNE HLA-A HLA-B HLA-C HLA-DPB1 HLA-DQB1 HLA-DRB1 HLA-G HMGB1 HNRNPA1 ICAM1 ICAM5 IFNG IFNL3 IFNL4 IL10 IL13 IL15 IL18 IL1B IL21
IL6 ITGA2B ITGAD ITGAX ITGB2 ITGB3 KIR2DL1 KIR2DL2 KIR2DL3 KIR2DL4 KIR2DL5A KIR2DS1 KIR2DS2 KIR2DS3 KIR2DS4 KIR2DS5 KIR3DL1 KIR3DL2 KIR3DL3 KIR3DS1 KLRK1 LGALS3 LTA MAPT MEFV
MICA MICB MIR555 MMP2 MMP9 MOG MTHFR NEFH NEFL NFKB1 NUP62 PCBP2 PDCD1 PTPRC PVR RAG1 RANBP2 RELA RHOD SEMA4D SLC2A1 SOCS1 SRSF3 STAT4 TAX1BP1
TGFB1 TGFB2 TICAM1 TLR3 TNF TNFRSF18 TNFRSF1A TNFRSF1B TNFRSF4 TRA TRB TRIM5 VCP VDR VEGFA
